synapse organization
Drosophila melanogaster, Gene Ontology annotations

A process that is carried out at the cellular level which results in the assembly, arrangement of constituent parts, or disassembly of a synapse, the junction between a neuron and a target (neuron, muscle, or secretory cell).

Identifier: GO:0050808
Synonyms: synapse organisation
Parent terms: is a cell junction organization
Child terms with annotated genes: synapse assembly (78); neuromuscular junction development (86); establishment of synaptic specificity at neuromuscular junction (5); synapse maturation (8); neurotransmitter-gated ion channel clustering (6); presynaptic membrane organization (9); synapse pruning (3); presynapse organization (23); postsynapse organization (22); maintenance of synapse structure (16); synaptic membrane adhesion (2); presynaptic active zone organization (20)
Aspect: biological process
Evidence codes: IBA biological aspect of ancestor; IDA direct assay; IEP expression pattern; IMP mutant phenotype; IPI physical interaction

Genes annotated directly (53):
- Lrrk (Leucine-rich repeat kinase): involved in, IMP PMID:21159966
- dpr18 (defective proboscis extension response 18): involved in, IEP PMID:26687361; IBA
- Nrg (Neuroglian): involved in, IMP PMID:16401420; IMP PMID:23610557
- dpr21 (defective proboscis extension response 21): involved in, IEP PMID:26687361; IBA
- Fmr1 (Fragile X messenger ribonucleoprotein 1): involved in, IMP PMID:21669931
- dpr5 (defective proboscis extension response 5): involved in, IEP PMID:26687361; IBA
- repo (reversed polarity): involved in, IMP PMID:24553932
- dpr11 (defective proboscis extension response 11): involved in, IEP PMID:26687361; IBA
- DIP-theta (Dpr-interacting protein theta): involved in, IEP PMID:26687361
- DIP-alpha (Dpr-interacting protein alpha): involved in, IEP PMID:26687361
- dpr1 (defective proboscis extension response 1): involved in, IEP PMID:26687361; IBA
- dpr8 (defective proboscis extension response 8): involved in, IEP PMID:26687361; IBA
- dpr10 (defective proboscis extension response 10): involved in, IEP PMID:26687361; IBA
- dpr20 (defective proboscis extension response 20): involved in, IEP PMID:26687361; IBA
- DIP-eta (Dpr-interacting protein eta): involved in, IEP PMID:26687361
- Blos1 (Biogenesis of lysosome-related organelles complex 1, subunit 1): involved in, IMP PMID:25568125
- DIP-epsilon (Dpr-interacting protein epsilon): involved in, IEP PMID:26687361
- hiw (highwire): involved in, IDA PMID:19786572
- dpr9 (defective proboscis extension response 9): involved in, IEP PMID:26687361; IBA
- dpr3 (defective proboscis extension response 3): involved in, IEP PMID:26687361; IBA
- dpr12 (defective proboscis extension response 12): involved in, IEP PMID:26687361; IBA
- DIP-delta (Dpr-interacting protein delta): involved in, IEP PMID:26687361
- Rich (RIC1 homolog): involved in, IMP PMID:21835342
- Atg1 (Autophagy-related 1): involved in, IMP PMID:19144852
- Appl (beta amyloid protein precursor-like): involved in, IMP PMID:15976083
- dpr6 (defective proboscis extension response 6): involved in, IEP PMID:26687361; IBA
- dpr7 (defective proboscis extension response 7): involved in, IEP PMID:26687361; IBA
- nonC (no-on-and-no-off transient C): involved in, IDA PMID:20826458
- Nlg2 (Neuroligin 2): involved in, IMP PMID:21228178
- dpr13 (defective proboscis extension response 13): involved in, IEP PMID:26687361; IBA
- Elp3 (Elongator complex protein 3): involved in, IMP PMID:18996918
- dpr4 (defective proboscis extension response 4): involved in, IEP PMID:26687361; IBA
- DIP-gamma (Dpr-interacting protein gamma): involved in, IEP PMID:26687361
- dpr2 (defective proboscis extension response 2): involved in, IEP PMID:26687361; IBA
- dpr15 (defective proboscis extension response 15): involved in, IEP PMID:26687361; IBA
- dpr14 (defective proboscis extension response 14): involved in, IEP PMID:26687361; IBA
- dpr16 (defective proboscis extension response 16): involved in, IEP PMID:26687361; IBA
- DIP-iota (Dpr-interacting protein iota): involved in, IEP PMID:26687361
- Fas2 (Fasciclin 2): involved in, IMP PMID:15976083
- Nrx-1 (Neurexin 1): involved in, IDA PMID:17785181; IMP PMID:29079805
- dpr19 (defective proboscis extension response 19): involved in, IEP PMID:26687361; IBA
- Ten-m (Tenascin major): involved in, IDA PMID:22425994
- dpr17 (defective proboscis extension response 17): involved in, IEP PMID:26687361; IBA
- Upf2 (Upf2): involved in, IDA PMID:20826458
- wg (wingless): involved in, IMP PMID:24553932
- Grip (Glutamate receptor interacting protein): involved in, IMP PMID:16682643
- Ten-a (Tenascin accessory): involved in, IDA PMID:22425994
- ATP6AP2 (ATPase H+ transporting accessory protein 2): involved in, IMP PMID:26376863
- fz2 (frizzled 2): involved in, IPI with Grip PMID:16682643
- Prosap (prosap): involved in, IDA PMID:29074576; IBA
- DIP-zeta (Dpr-interacting protein zeta): involved in, IEP PMID:26687361
- DIP-beta (Dpr-interacting protein beta): involved in, IEP PMID:26687361
- Smg6 (Smg6): involved in, IDA PMID:20826458

Genes annotated directly: involved in, IBA (8):
- Syn (Synapsin)
- CG34353 (uncharacterized protein)
- CG13506 (uncharacterized protein)
- CG7166 (uncharacterized protein)
- rg (rugose)
- Liprin-alpha (Liprin-alpha)
- klg (klingon)
- wrapper (wrapper)

Further genes annotated to more specific terms (135):
PlexA, Syx18, Nos, pod1, Ank2, Arp2, pros, Fur1, l(3)neo38, Smn, velo, Nlg4, lbm, Arp3, mir-34, Arl8, witty, Rab3, CG42673, Dsk, PlexB, alpha-Spec, sesB, GluRIIA, CaMKII,
Fife, CrebB, Got2, Sac1, Nlg1, galectin, beat-IV, beta4GalNAcTA, Lar, stai, dlp, wrd, brp, Srpk79D, nej, Cul5, hts, dlg1, Pi3K92E, myd, caz, Vap33, par-6, par-1, beag,
side-VII, BOD1, Imp, Grd, side-IV, p120ctn, beat-IIb, Neto, pira, Lrp4, cin, unc-104, CG5335, Frq1, Liprin-beta, sff, sick, gbb, Nedd4, RhoGAP100F, Sumo, sgg, Jra, Nlg3, Mical,
CG42795, beat-IIa, drl, wit, beta-Spec, Ulp1, rut, cpx, Rim, Gem3, atl, spin, PICK1, Frq2, ben, Dyb, DIP-lambda, SiaT, C1GalTA, comm, LIMK1, Abi, baz, SH3PX1, kay,
Tl, Rbp, Smu1, S6k, cmpy, Hem, CG8916, Fsn, nsl1, stj, mtg, syd, CCKLR-17D1, Dys, Gad1, jeb, Galphas, Sema1a, Exo70, Efhc1.1, Efhc1.2, Gs2, mGluR, Nrx-IV, Synj,
Adf1, S6kII, aPKC, DIP-kappa, ICA69, Abp1, caps, Pdk1, TBPH, Atpalpha
